Organism: Homo sapiens
Source: Harmonizome dataset TargetScan Predicted Conserved microRNA Targets
Set type: microRNA
Association: target gene-microRNA associations predicted using conserved miRNA seed sequences
Measurement: association by computational motif search

Genes (184):
KLF15 EPC2 CEBPA DAG1 SMAD2 TP53INP1 WSB1 ARPC5 STC1 ADGRB3 NLGN1 KCNA4 PTHLH BACH2 CACNB2 MRS2 GPR26 WASHC4 DENND5B NAV3 KCNQ5 LRP11 RBAK DMD ERG
MED4 CDIN1 TBC1D14 ANKRD34A TNRC6A CAT OSBPL6 CALCR HECA TCF4 TCF3 FNDC3A SYNJ1 TNRC6B NBEA NEUROD1 SAMD4A GPHN PHLPP1 BCL11A CHD7 ROCK1 TRA2B LRRTM2 AP3D1
SLC71A2 PTPRS RIC1 GDF11 CELF4 MYO5A SMC6 STK38L CPNE8 MARCHF1 MEGF10 TAOK3 TENM1 FOXP2 CDKN1B TNRC6C HAS2 NKX3-2 NEGR1 HCN1 FOXJ3 CYGB ST6GAL2 KIF20B SLC49A4
DIRAS2 MB21D2 EBF3 PRUNE2 ZIC3 HOOK3 ATG7 MEX3B CLOCK NPAS2 RGL1 MEF2A FGF14 SEC14L1 PARP8 HOXC5 YTHDF3 PAX6 FNDC3B TNKS EPB41 PLPPR5 GRIP2 PANX2 SBNO1
SLITRK1 SPTBN1 MRTFB FBN1 PAPOLG FLT1 SNX13 USP27X CSMD1 ATXN7L1 HAP1 UBR2 AGFG1 VAPB NRXN3 SRSF1 ZNF652 NRG3 MFAP3L CELF6 MTX3 STK24 RPS6KA3 LPGAT1 PHIP
SETBP1 RLIM PTCH1 PPP3R1 SGSM1 MTMR6 MAGI2 USP15 ROBO2 XPO1 C6orf132 DICER1 IGF1 PDS5A SHISA9 OVOL1 SYNGAP1 PITPNA MYH10 GDAP2 CDH2 PLCB4 CCSER1 BCLAF3 IPMK
NOL4L HECW2 HNRNPA2B1 CACNA1D KPNA4 ZNF275 RNF180 LDLRAD4 LPP SDK2 RIMKLA NLGN4X SMAD4 RCOR1 PRDM16 PTGR3 FAM110B STK35 TRPS1 NFIB PGR CNGB3 ESR1 AMMECR1 CYB561D1
NFIA MFAP3 SHANK2 PTPN14 CPLX2 RUNX1T1 AAK1 USF3 CREB1

Gene list: hsa-miR-190
Link: http://www.targetscan.org/cgi-bin/targetscan/vert_70/targetscan.cgi?mirg=hsa-miR-190
